Organism: Homo sapiens
Source: Enrichr library Rummagene transcription factors
Set type: gene sets mined from supplementary tables of open-access papers
Resource: https://rummagene.com/

Genes (102):
ANKRA2 ANKRD37 ANKRD49 ARGLU1 ASNS ASXL1 BCAS2 C1QTNF6 CCL28 CCNL2 CDC42BPG CGRRF1 CHD2 CIRBP CLEC2D CTC1 CXCR4 DXO EIF1AD EIF4A2 EPC1 ERO1B FCHSD1 GARRE1 GKAP1
GON4L H4C1 H4C11 H4C12 H4C13 H4C14 H4C15 H4C16 H4C2 H4C3 H4C4 H4C5 H4C6 H4C8 H4C9 HARBI1 HSD17B7 IFT80 ISCA1 KLHDC2 KRABD5 LEMD3 LMBR1L MAP9 MED17
NCK2 OFD1 P2RY10 PABPC1L PDCD4 PDE7A PHF1 PM20D2 PMS2 PNISR POLM PRKRIP1 PRPF3 PRPF39 PTCD1 RADX RASGRP2 RBM48 RNF103 RNF19A SASS6 SFSWAP SLC25A45 SRRT STIM2
TAF1D TBC1D32 TSC22D3 TSPYL2 TTC32 TUT4 UBTF UNK VAMP2 WDR35 WHAMM YY1AP1 ZBTB20 ZDHHC6 ZNF124 ZNF136 ZNF251 ZNF446 ZNF486 ZNF506 ZNF507 ZNF670 ZNF679 ZNF7 ZNF722
ZNF735 ZSCAN18

Set: PMC4580625-pone.0138726.s006.xlsx-Immune Molecular modules-PHF1 Mod PHF1
Study: PMC4580625
